Organism: Sus scrofa
Source: Gene Ontology annotations
Aspect: biological process
Evidence codes: IBA biological aspect of ancestor; IEA electronic annotation; IMP mutant phenotype; ISS sequence or structural similarity

Genes annotated directly (4):
- ARHGEF2 (Rho/Rac guanine nucleotide exchange factor 2): involved in, IMP PMID:23389627
- GADD45A (growth arrest and DNA damage inducible alpha): involved in, IBA; IEA
- LEP (leptin): involved in, ISS; IEA
- RELL1 (RELT like 1): involved in, IEA; IBA

Genes annotated directly: involved in, IEA (9):
- BMP2 (bone morphogenetic protein 2)
- AGER (advanced glycosylation end-product specific receptor)
- RELL2 (RELT like 2)
- SPHK1 (sphingosine kinase 1)
- MAP3K4 (mitogen-activated protein kinase kinase kinase 4)
- MFHAS1 (multifunctional ROCO family signaling regulator 1)
- DSC2 (desmocollin 2)
- HAND2 (heart and neural crest derivatives expressed 2)
- PJA2 (praja ring finger ubiquitin ligase 2)

GO term: positive regulation of p38MAPK cascade
Any process that activates or increases the frequency, rate or extent of p38MAPK cascade.
Identifier: GO:1900745
Synonyms: activation of p38 cascade; activation of p38 MAPK cascade; positive regulation of p38 cascade; positive regulation of p38 MAPK cascade; up regulation of p38 cascade; up regulation of p38 MAPK cascade
Parent terms: is a positive regulation of MAPK cascade; is a regulation of p38MAPK cascade
Regulates: positively regulates p38MAPK cascade
